Organism: Homo sapiens
Source: miEAA, GO Annotations indirect mature

microRNAs (97):
hsa-let-7b-5p, hsa-miR-122b-5p, hsa-miR-1244, hsa-miR-1252-5p, hsa-miR-128-3p, hsa-miR-1289, hsa-miR-140-3p, hsa-miR-142-3p, hsa-miR-143-3p, hsa-miR-148b-3p, hsa-miR-192-5p, hsa-miR-199a-3p, hsa-miR-199b-3p, hsa-miR-215-5p, hsa-miR-218-5p, hsa-miR-222-5p, hsa-miR-24-3p, hsa-miR-25-3p, hsa-miR-3074-5p, hsa-miR-31-3p, hsa-miR-3125, hsa-miR-3129-5p, hsa-miR-3154, hsa-miR-3195, hsa-miR-32-5p,
hsa-miR-326, hsa-miR-331-3p, hsa-miR-342-5p, hsa-miR-34a-5p, hsa-miR-3609, hsa-miR-361-5p, hsa-miR-3611, hsa-miR-363-3p, hsa-miR-3662, hsa-miR-367-3p, hsa-miR-370-3p, hsa-miR-3916, hsa-miR-3927-3p, hsa-miR-3978, hsa-miR-4292, hsa-miR-4422, hsa-miR-4433b-3p, hsa-miR-4484, hsa-miR-4522, hsa-miR-4533, hsa-miR-4651, hsa-miR-4664-5p, hsa-miR-4710, hsa-miR-4712-3p, hsa-miR-4722-5p,
hsa-miR-4755-3p, hsa-miR-4770, hsa-miR-4779, hsa-miR-5092, hsa-miR-511-5p, hsa-miR-513b-3p, hsa-miR-518a-5p, hsa-miR-527, hsa-miR-539-5p, hsa-miR-548ah-5p, hsa-miR-548an, hsa-miR-548aw, hsa-miR-548az-5p, hsa-miR-548n, hsa-miR-548t-5p, hsa-miR-5681b, hsa-miR-5692a, hsa-miR-608, hsa-miR-6088, hsa-miR-6165, hsa-miR-646, hsa-miR-648, hsa-miR-6737-5p, hsa-miR-6747-5p, hsa-miR-6768-3p,
hsa-miR-6791-5p, hsa-miR-6802-5p, hsa-miR-6804-5p, hsa-miR-6812-5p, hsa-miR-6815-5p, hsa-miR-6819-5p, hsa-miR-6828-5p, hsa-miR-6830-3p, hsa-miR-6831-5p, hsa-miR-6835-3p, hsa-miR-6844, hsa-miR-6852-5p, hsa-miR-6859-5p, hsa-miR-6865-5p, hsa-miR-6893-3p, hsa-miR-7152-5p, hsa-miR-7155-5p, hsa-miR-8060, hsa-miR-890, hsa-miR-92a-3p, hsa-miR-92b-3p, hsa-miR-936

microRNA set: cytidine kinase activity (GO:0043771)
